PMC9526348-12885 2022 10110 MOESM2 ESM.docx-0-NR1H2 NR1H2
Homo sapiens, Enrichr library Rummagene transcription factors

Study: PMC9526348
Set type: gene sets mined from supplementary tables of open-access papers
Resource: https://rummagene.com/

Genes (81):
ACAD11, ACADM, ACOT11, ACOT13, ACSF2, ACSS3, AGK, AGPAT5, ALOX15, ARSI, ASAH2, CDK19, CHD9, CHKA, CHPT1, CIDEA, CSNK1G2, CYP2C18, CYP2C19, CYP2C9, CYP2J2, CYP4F3, CYP51A1, DBI, DDHD1,
DHCR24, EGR2, ELOVL1, ESYT3, FADS2, FAM120B, GK2, GM2A, GNPAT, GSTM4, HEXA, INPP5J, MAPKAPK2, MED13L, MED21, MED29, MED30, MED9, MGLL, NDUFAB1, NR2F2, OCRL, OSBPL6, PCYT1B, PHYH,
PIK3C2B, PIK3CB, PIK3R2, PIKFYVE, PLA2G2C, PLEKHA3, PLEKHA6, PNPLA2, PPARD, PPARGC1A, PRKAB2, PRKD2, PRKD3, PTGIS, PTGR2, RAB14, SACM1L, SBF2, SLC44A4, SLCO1B1, SLCO1B3, SLCO1B7, SPHK1, SPTLC2, SYNJ2,
TGFB1, THEM4, TPTE, TPTE2, TRIB3, ZNF467
